Organism: Drosophila melanogaster
Source: FlyEnrichr library GO Biological Process 2018
Set type: genes annotated to a Gene Ontology biological process

Genes (10):
- Ddr (Discoidin domain receptor)
- ptc (patched)
- Ras85D (Ras oncogene at 85D)
- CG31832 (uncharacterized protein)
- IFT57 (Intraflagellar transport 57)
- slmb (supernumerary limbs)
- pcm (pacman)
- nanos (nanos)
- htl (heartless)
- Septin1 (Septin 1)

Set: dco
